microRNA set: regulation of NMDA receptor activity (GO:2000310)
Species: Homo sapiens
Database: miEAA, GO Annotations indirect mature

microRNAs (229):
hsa-miR-3685, hsa-miR-500a-5p, hsa-miR-548f-3p, hsa-miR-337-3p, hsa-miR-4708-3p, hsa-miR-335-5p, hsa-miR-548a-3p, hsa-miR-5582-3p, hsa-let-7d-5p, hsa-miR-15b-5p, hsa-miR-6833-3p, hsa-miR-190a-3p, hsa-miR-151b, hsa-miR-6811-5p, hsa-miR-3613-3p, hsa-miR-6891-5p, hsa-miR-4698, hsa-miR-4484, hsa-miR-548ad-3p, hsa-miR-106a-5p, hsa-miR-1260b, hsa-miR-545-5p, hsa-miR-26b-5p, hsa-miR-6130, hsa-miR-376c-3p,
hsa-miR-548aq-3p, hsa-miR-583, hsa-miR-4768-5p, hsa-miR-5580-3p, hsa-miR-4514, hsa-miR-548ae-3p, hsa-miR-423-3p, hsa-miR-4488, hsa-miR-454-3p, hsa-miR-16-5p, hsa-miR-92a-2-5p, hsa-miR-196a-5p, hsa-miR-664b-3p, hsa-miR-551b-5p, hsa-miR-548al, hsa-miR-4447, hsa-miR-195-5p, hsa-miR-1-3p, hsa-miR-532-3p, hsa-miR-944, hsa-miR-23a-3p, hsa-miR-3924, hsa-miR-17-5p, hsa-miR-6873-3p, hsa-miR-10a-5p,
hsa-miR-301a-3p, hsa-miR-6780a-3p, hsa-miR-6846-5p, hsa-miR-214-3p, hsa-miR-5696, hsa-miR-3124-3p, hsa-miR-6809-3p, hsa-miR-4472, hsa-miR-4728-5p, hsa-miR-497-5p, hsa-miR-3188, hsa-miR-1276, hsa-miR-23b-3p, hsa-miR-5088-5p, hsa-miR-7110-3p, hsa-miR-3132, hsa-miR-6883-5p, hsa-miR-1321, hsa-miR-6133, hsa-miR-520c-3p, hsa-let-7b-5p, hsa-miR-6785-5p, hsa-miR-6808-5p, hsa-miR-203b-5p, hsa-miR-579-3p,
hsa-miR-455-3p, hsa-miR-3173-3p, hsa-miR-3927-5p, hsa-miR-4743-3p, hsa-miR-9500, hsa-miR-499a-3p, hsa-miR-149-3p, hsa-miR-4786-5p, hsa-miR-301b-3p, hsa-miR-296-3p, hsa-miR-7162-3p, hsa-miR-3662, hsa-miR-487a-5p, hsa-miR-3120-3p, hsa-miR-3908, hsa-miR-140-5p, hsa-miR-124-3p, hsa-miR-4779, hsa-miR-1249-5p, hsa-miR-7160-5p, hsa-miR-548x-3p, hsa-miR-6086, hsa-miR-6127, hsa-miR-3177-3p, hsa-miR-328-3p,
hsa-miR-522-3p, hsa-miR-4446-3p, hsa-miR-4311, hsa-miR-142-3p, hsa-miR-103a-3p, hsa-miR-5011-5p, hsa-miR-548j-3p, hsa-miR-375-3p, hsa-miR-5093, hsa-miR-4697-5p, hsa-miR-3606-5p, hsa-miR-1229-5p, hsa-miR-4705, hsa-miR-4742-5p, hsa-miR-138-5p, hsa-miR-6511b-5p, hsa-miR-8077, hsa-miR-3158-3p, hsa-miR-222-3p, hsa-miR-655-5p, hsa-miR-564, hsa-miR-424-5p, hsa-miR-106b-5p, hsa-miR-627-3p, hsa-let-7a-5p,
hsa-miR-1238-3p, hsa-miR-548ar-3p, hsa-miR-135b-5p, hsa-miR-6797-5p, hsa-miR-3180, hsa-miR-15a-5p, hsa-miR-548az-3p, hsa-miR-3196, hsa-let-7g-3p, hsa-miR-4747-5p, hsa-miR-3180-3p, hsa-miR-6893-5p, hsa-miR-6502-3p, hsa-miR-449b-3p, hsa-miR-548aj-3p, hsa-miR-4295, hsa-miR-3620-3p, hsa-miR-34a-5p, hsa-miR-548am-3p, hsa-miR-487b-5p, hsa-miR-4495, hsa-miR-4709-3p, hsa-miR-4728-3p, hsa-miR-4692, hsa-miR-197-5p,
hsa-miR-5584-5p, hsa-miR-6718-5p, hsa-miR-7111-3p, hsa-miR-6073, hsa-miR-6838-5p, hsa-miR-6129, hsa-miR-298, hsa-miR-567, hsa-miR-4736, hsa-miR-6848-5p, hsa-miR-1184, hsa-miR-151a-5p, hsa-miR-548ah-3p, hsa-miR-3646, hsa-miR-130b-3p, hsa-miR-4493, hsa-miR-3666, hsa-miR-7150, hsa-miR-5196-5p, hsa-miR-4668-5p, hsa-miR-484, hsa-let-7a-2-3p, hsa-miR-302b-5p, hsa-miR-940, hsa-miR-1251-3p,
hsa-miR-4652-3p, hsa-miR-130a-3p, hsa-miR-17-3p, hsa-miR-21-5p, hsa-miR-4460, hsa-miR-218-5p, hsa-miR-3158-5p, hsa-miR-517a-3p, hsa-miR-6881-3p, hsa-miR-4671-3p, hsa-miR-4445-3p, hsa-miR-4663, hsa-miR-202-5p, hsa-miR-939-5p, hsa-miR-140-3p, hsa-miR-6817-3p, hsa-miR-1237-5p, hsa-miR-20a-5p, hsa-miR-6816-5p, hsa-miR-6845-3p, hsa-miR-4739, hsa-miR-297, hsa-miR-223-3p, hsa-miR-6809-5p, hsa-miR-384,
hsa-miR-1277-5p, hsa-miR-3621, hsa-miR-3665, hsa-miR-670-3p, hsa-miR-224-3p, hsa-miR-490-5p, hsa-miR-144-3p, hsa-miR-7844-5p, hsa-miR-6864-3p, hsa-miR-424-3p, hsa-miR-6504-3p, hsa-miR-3688-3p, hsa-miR-302d-5p, hsa-miR-134-5p, hsa-miR-4510, hsa-miR-448, hsa-miR-31-3p, hsa-miR-4756-5p, hsa-let-7c-5p, hsa-miR-128-3p, hsa-miR-107, hsa-miR-92a-3p, hsa-miR-517c-3p, hsa-miR-1205, hsa-miR-101-3p,
hsa-miR-1343-5p, hsa-miR-3672, hsa-miR-377-5p, hsa-miR-548e-3p
